Organism: Drosophila melanogaster
Source: FlyBase gene groups

Atac complex (ATAC) (13):
Hcf Ada3 Sgf29 Atac1 wds Gcn5 NC2beta Mocs2B Atac2 D12 Ada2a Atac3 Chrac-14

Ada complex (ADAC) (4):
- Ada2b (transcriptional Adaptor 2b)
- Ada3 (transcriptional Adaptor 3)
- Gcn5 (Gcn5 acetyltransferase)
- Sgf29 (SAGA-associated factor 29kDa)

Saga complex (SAGA) (21):
Ada1-1, Ada1-2, Ada2b, Ada3, Atxn7, e(y)2, Gcn5, Nipped-A, not, Saf6, Sf3b3, Sf3b5, Sgf11, Sgf29, Spt20, Spt3, Spt7, Taf10b, Taf12, Taf9, wda

Chat complex (CHAT) (5):
chif, Sgf29, Ada2b, Gcn5, Ada3

Gene group: Gcn5-containing complexes (GCN5)
Identifier: FBgg0001748
Parent terms: subgroup of Chromatin modifying complexes (CHR-MOD-C)
Child terms with annotated genes: Atac complex (ATAC) (13); Ada complex (ADAC) (4); Saga complex (SAGA) (21); Chat complex (CHAT) (5)
